MP:0000221 decreased leukocyte cell number
Mus musculus, Enrichr library MGI Mammalian Phenotype 2017

Set type: genes associated with a phenotype

Genes (124):
Abcc10, Abcg5, Abtb2, Adgrb1, Adgrf5, Akap11, Aldh2, Alpl, Aqp11, Arhgef6, Arid4a, Aste1, Asxl1, Atp11c, Atp5mg, Bag3, Bmal1, CCL13, Ccr6, Cd320, Cd47, Cdk5rap2, Cdk6, Csf1, Csf3,
Cxcr4, Cyp1a1, Cyp27b1, Dip2b, Dkc1, Dnajb3, Dnajc11, Egfr, Elmod1, Ep300, Epc1, Eps15, Ets1, Ewsr1, F3, Fbxo7, Flt3l, Foxn1, Gadd45a, Galnt1, Gatm, Glb1l2, Cycs, Gnmt, Gstz1,
Hax1, Hira, Hnrnpd, Hpse, Ido1, Ifng, Ikzf3, Il23a, Il7, Il7r, Ipp, Itgae, Jak3, Klf13, Kmt2e, Lbr, Lepr, Lif, Mdm2, Mecom, Mfap2, Mir142, Mir146, Mpl, Msi2,
Mthfd1, Myh1, Myo9b, Mysm1, Ntn4, Ogn, Pclaf, Pgm3, Pitpnm1, Pitx3, Pkn1, Pkn3, Pml, Prkdc, Ptpn5, Ptprc, Rab27a, Rac2, Rasa3, Rassf2, Rimklb, Rpe65, Rpl27a, Runx1, Setd1a,
Sfrp1, Spp1, Sirt6, Slc46a1, Slu7, Snai2, Socs1, Sorbs1, Spns2, Stx11, Tal1, Tbc1d4, Tle4, Traf3, Traf3ip3, Trp53, Uevld, Usp18, Wdr37, Whrn, Wwox, Zdhhc13, Zeb1, Zfp36l2
